Gene set: SMNDC1
Species: Homo sapiens
Database: Harmonizome dataset Pathway Commons Protein-Protein Interactions
Description: survival motor neuron domain containing 1. This gene is a paralog of SMN1 gene, which encodes the survival motor neuron protein, mutations in which are cause of autosomal recessive proximal spinal muscular atrophy. The protein encoded by this gene is a nuclear protein that has been identified as a constituent of the spliceosome complex. This gene is differentially expressed, with abundant levels in skeletal muscle, and may share similar cellular function as the SMN1 gene. [provided by RefSeq, Jul 2008] (NCBI Entrez Gene Database, 10285)
Link: http://www.ncbi.nlm.nih.gov/gene/10285
Set type: interacting protein
Association: protein-protein associations from low-throughput or high-throughput protein-protein interaction data
Measurement: association by data aggregation

Genes (55):
ASXL2, CDK5RAP3, CHERP, CUL3, DDX21, DDX50, DHX15, DNAJC8, ELAVL1, EWSR1, FDFT1, GNL3, H3-4, HSPD1, IFT88, ITSN1, KPNB1, MAPKAPK2, MRM3, NINL, NRG1, PDCD7, PHF5A, PPAN, PREX1,
PRPF3, RBM17, RPL3, RRP1B, RUVBL1, SF3A1, SF3A2, SF3A3, SF3B1, SF3B2, SF3B3, SF3B4, SF3B5, SND1, SNRNP200, SNRPA1, SNRPB, SNRPB2, SNRPD1, SNRPD2, SNRPD3, SNRPE, SNRPG, SRSF1, TRAP1,
TRRAP, TSR1, U2SURP, UBC, WWC3
